PMC6547541-13059 2019 1713 MOESM2 ESM.xlsx-Clo UP-Unnamed 31
Homo sapiens, Enrichr library Rummagene signatures

Study: PMC6547541
Set type: gene sets mined from supplementary tables of open-access papers
Resource: https://rummagene.com/

Labelled up (11):
- RGS9 (regulator of G protein signaling 9)
- RUFY3 (RUN and FYVE domain containing 3)
- SH2D3C (SH2 domain containing 3C)
- SLC12A5 (solute carrier family 12 member 5)
- SLC7A4 (solute carrier family 7 member 4)
- SLC8A2 (solute carrier family 8 member A2)
- SOX4 (SRY-box transcription factor 4)
- TMEM198 (transmembrane protein 198)
- TNF (tumor necrosis factor)
- VEGFB (vascular endothelial growth factor B)
- VWC2L (von Willebrand factor C domain containing 2 like)
